Organism: Homo sapiens
Source: Harmonizome dataset NURSA Protein Complexes
Set type: protein complex
Association: protein-protein complex associations by identification of protein in complex recovered using IP-MS
Measurement: protein complex by immuno-precipitation followed by mass spectrometry

Genes (83):
- PRPF19 (pre-mRNA processing factor 19)
- SLTM (SAFB like transcription modulator)
- ERH (ERH mRNA splicing and mitosis factor)
- HSP90AB1 (heat shock protein 90 alpha family class B member 1)
- KCTD20 (potassium channel tetramerization domain containing 20)
- GOLGB1 (golgin B1)
- HSPA1A (heat shock protein family A (Hsp70) member 1A)
- HSPA5 (heat shock protein family A (Hsp70) member 5)
- PPP6R3 (protein phosphatase 6 regulatory subunit 3)
- HNRNPU (heterogeneous nuclear ribonucleoprotein U)
- DDX39A (DExD-box helicase 39A)
- RBBP4 (RB binding protein 4, chromatin remodeling factor)
- DDX5 (DEAD-box helicase 5)
- PTMS (parathymosin)
- EEF1A1 (eukaryotic translation elongation factor 1 alpha 1)
- VIM (vimentin)
- TUBB4B (tubulin beta 4B class IVb)
- ARHGEF2 (Rho/Rac guanine nucleotide exchange factor 2)
- BARD1 (BRCA1 associated RING domain 1)
- PPP1CB (protein phosphatase 1 catalytic subunit beta)
- MYL6 (myosin light chain 6)
- PPP6R1 (protein phosphatase 6 regulatory subunit 1)
- RPL7 (ribosomal protein L7)
- TOP2A (DNA topoisomerase II alpha)
- NUCLEOLIN (nucleolin multifunctional protein)
- MYH9 (myosin heavy chain 9)
- TUBA1C (tubulin alpha 1c)
- RPL13 (ribosomal protein L13)
- MAD1L1 (mitotic arrest deficient 1 like 1)
- ANKRD28 (ankyrin repeat domain 28)
- RPLP2 (ribosomal protein lateral stalk subunit P2)
- RPL8 (ribosomal protein L8)
- HSPA1L (heat shock protein family A (Hsp70) member 1 like)
- RUVBL2 (RuvB like AAA ATPase 2)
- DCD (dermcidin)
- NUMA1 (nuclear mitotic apparatus protein 1)
- UBC (ubiquitin C)
- PGAP1 (post-GPI attachment to proteins inositol deacylase 1)
- EPRS1 (glutamyl-prolyl-tRNA synthetase 1)
- HSPA8 (heat shock protein family A (Hsp70) member 8)
- EXOSC4 (exosome component 4)
- TUBA4A (tubulin alpha 4a)
- EXOSC3 (exosome component 3)
- RIF1 (replication timing regulatory factor 1)
- DSP (desmoplakin)
- PTMA (prothymosin alpha)
- PRKDC (protein kinase, DNA-activated, catalytic subunit)
- TJP1 (tight junction protein 1)
- ORC3 (origin recognition complex subunit 3)
- TOP2B (DNA topoisomerase II beta)
- FLG2 (filaggrin 2)
- MKI67 (marker of proliferation Ki-67)
- C4A (complement C4A (Chido/Rodgers blood group))
- LMNA (lamin A/C)
- RPS4X (ribosomal protein S4 X-linked)
- RPL14 (ribosomal protein L14)
- ACTB (actin beta)
- FABP5 (fatty acid binding protein 5)
- HSPA6 (heat shock protein family A (Hsp70) member 6)
- TMPO (thymopoietin)
- TBL1XR1 (TBL1X/Y related 1)
- TUBB (tubulin beta class I)
- UBTF (upstream binding transcription factor)
- PPP6C (protein phosphatase 6 catalytic subunit)
- RPS8 (ribosomal protein S8)
- PPP1R12A (protein phosphatase 1 regulatory subunit 12A)
- ANKRD52 (ankyrin repeat domain 52)
- RUVBL1 (RuvB like AAA ATPase 1)
- H4C1 (H4 clustered histone 1)
- H2AC12 (H2A clustered histone 12)
- RPS3 (ribosomal protein S3)
- SHROOM3 (shroom family member 3)
- TBK1 (TANK binding kinase 1)
- HSPB1 (heat shock protein family B (small) member 1)
- PPP6R2 (protein phosphatase 6 regulatory subunit 2)
- RPL27 (ribosomal protein L27)
- RAB37 (RAB37, member RAS oncogene family)
- GALNT5 (polypeptide N-acetylgalactosaminyltransferase 5)
- GAPDH (glyceraldehyde-3-phosphate dehydrogenase)
- UBQLN1 (ubiquilin 1)
- RPL11 (ribosomal protein L11)
- H2BC21 (H2B clustered histone 21)
- HNRNPK (heterogeneous nuclear ribonucleoprotein K)

Gene set: BL4319 (ANKRD28)
